BODY FAT MASS
Homo sapiens, Enrichr library GWAS Catalog 2025

Set type: genes mapped to variants associated with a trait
Resource: https://www.ebi.ac.uk/gwas

Genes (46):
- PPP1R1A (protein phosphatase 1 regulatory inhibitor subunit 1A)
- CFAP61 (cilia and flagella associated protein 61)
- ZMAT4 (zinc finger matrin-type 4)
- LMX1B (LIM homeobox transcription factor 1 beta)
- SLC24A3 (solute carrier family 24 member 3)
- MAST3 (microtubule associated serine/threonine kinase 3)
- COL19A1 (collagen type XIX alpha 1 chain)
- ELMO1 (engulfment and cell motility 1)
- ATG7 (autophagy related 7)
- KCNH7 (potassium voltage-gated channel subfamily H member 7)
- AK7 (adenylate kinase 7)
- FTO (FTO alpha-ketoglutarate dependent dioxygenase)
- RAB7A (RAB7A, member RAS oncogene family)
- ASRGL1 (asparaginase and isoaspartyl peptidase 1)
- SPATA31E1 (SPATA31 subfamily E member 1)
- EMX1 (empty spiracles homeobox 1)
- THSD4 (thrombospondin type 1 domain containing 4)
- NR2C1 (nuclear receptor subfamily 2 group C member 1)
- NCKAP5L (NCK associated protein 5 like)
- DOCK3 (dedicator of cytokinesis 3)
- PRUNE2 (prune homolog 2 with BCH domain)
- GJA3 (gap junction protein alpha 3)
- RBL2 (RB transcriptional corepressor like 2)
- TLR2 (toll like receptor 2)
- SH3RF1 (SH3 domain containing ring finger 1)
- FHL2 (four and a half LIM domains 2)
- ZDHHC14 (zDHHC palmitoyltransferase 14)
- PSD3 (pleckstrin and Sec7 domain containing 3)
- CELF4 (CUGBP Elav-like family member 4)
- CENPO (centromere protein O)
- TMEM132D (transmembrane protein 132D)
- USP34 (ubiquitin specific peptidase 34)
- DLGAP1 (DLG associated protein 1)
- CCDC171 (coiled-coil domain containing 171)
- ZNF280D (zinc finger protein 280D)
- ACTR3B (actin related protein 3B)
- CCNYL1 (cyclin Y like 1)
- PRELID2 (PRELI domain containing 2)
- FAIM2 (Fas apoptotic inhibitory molecule 2)
- ADCY3 (adenylate cyclase 3)
- VPS35L (VPS35 endosomal protein sorting factor like)
- SPAG9 (sperm associated antigen 9)
- DLG2 (discs large MAGUK scaffold protein 2)
- NUB1 (negative regulator of ubiquitin like proteins 1)
- UGT8 (UDP glycosyltransferase 8)
- CHST8 (carbohydrate sulfotransferase 8)
